# SPLITOMICIN

Organism: Homo sapiens
Source: DGIdb

Targets (5):
- CYP1A2 (cytochrome P450 family 1 subfamily A member 2): DTC
- CYP2C19 (cytochrome P450 family 2 subfamily C member 19): DTC
- CYP2C9 (cytochrome P450 family 2 subfamily C member 9): DTC
- HSD17B10 (hydroxysteroid 17-beta dehydrogenase 10): DTC
- SIRT1 (sirtuin 1): inhibitor; GuideToPharmacology
